Muscular Atrophy
Homo sapiens, Comparative Toxicogenomics Database

Identifier: MESH:D009133

Therapeutic target genes (9):
- AKT1 (AKT serine/threonine kinase 1): PMID 18467435
- CITED2 (Cbp/p300 interacting transactivator with ED-rich tail 2): PMID 19032942
- CTNNB1 (catenin beta 1): PMID 18467435
- FST (follistatin): PMID 33034787
- GH1 (growth hormone 1): PMID 8937196
- GSK3B (glycogen synthase kinase 3 beta): PMID 18467435
- IGF1 (insulin like growth factor 1): PMID 18467435
- MT1: PMID 24163136
- WWTR1 (WW domain containing transcription regulator 1): PMID 24550007

Marker or mechanism genes (8):
- PRKAR1A (protein kinase cAMP-dependent type I regulatory subunit alpha): PMID 29367455
- TRIM63 (tripartite motif containing 63): PMID 21139329
- TNF (tumor necrosis factor): PMID 24534773
- AMPD1 (adenosine monophosphate deaminase 1): PMID 10996775
- SOD1 (superoxide dismutase 1): PMID 24163136, 29374221
- TTPA (alpha tocopherol transfer protein): PMID 10896705
- KCNH2 (potassium voltage-gated channel subfamily H member 2): PMID 16723379
- FBXO32 (F-box protein 32): PMID 21139329
